# Increased circulating ACTH level

Organism: Homo sapiens
Source: Human Phenotype Ontology gene annotations

An abnormal increased in the concentration of corticotropin, also known as adrenocorticotropic hormone (ACTH), in the blood.

Genes with this phenotype in their diseases (19):
- MC2R (melanocortin 2 receptor): glucocorticoid deficiency 1 (OMIM:202200, 1/1)
- NR3C1 (nuclear receptor subfamily 3 group C member 1): Cushing disease (ORPHA:96253, frequent); Generalized glucocorticoid resistance syndrome (ORPHA:786, very frequent); glucocorticoid resistance (OMIM:615962, 1/1)
- TRAPPC11 (trafficking protein particle complex subunit 11): Triple A syndrome (ORPHA:869, frequent)
- AAAS (aladin WD repeat nucleoporin): Triple A syndrome (ORPHA:869, frequent)
- MRAP (melanocortin 2 receptor accessory protein): glucocorticoid deficiency 2 (OMIM:607398, 2/2)
- CDH23 (cadherin related 23): Cushing disease (ORPHA:96253, frequent)
- USP8 (ubiquitin specific peptidase 8): Cushing disease (ORPHA:96253, frequent); ACTH-secreting pituitary adenoma (OMIM:219090)
- BRAF (B-Raf proto-oncogene, serine/threonine kinase): Cushing disease (ORPHA:96253, frequent)
- GMPPA (GDP-mannose pyrophosphorylase A): Triple A syndrome (ORPHA:869, frequent)
- TP53 (tumor protein p53): Cushing disease (ORPHA:96253, frequent)
- CYP11B1 (cytochrome P450 family 11 subfamily B member 1): Congenital adrenal hyperplasia due to 11-beta-hydroxylase deficiency (ORPHA:90795, frequent)
- ATRX (ATRX chromatin remodeler): Cushing disease (ORPHA:96253, frequent); Neuroendocrine tumor of stomach (ORPHA:100075, very rare)
- USP48 (ubiquitin specific peptidase 48): Cushing disease (ORPHA:96253, frequent)
- NNT (nicotinamide nucleotide transhydrogenase): glucocorticoid deficiency 4 (OMIM:614736, 15/15)
- POR (cytochrome p450 oxidoreductase): Antley-Bixler syndrome with genital anomalies and disordered steroidogenesis (OMIM:201750, 1/3); congenital adrenal hyperplasia due to cytochrome P450 oxidoreductase deficiency (OMIM:613571); Congenital adrenal hyperplasia due to cytochrome P450 oxidoreductase deficiency (ORPHA:95699, frequent)
- AIP (AHR interacting HSP90 co-chaperone): ACTH-secreting pituitary adenoma (OMIM:219090)
- CYP11A1 (cytochrome P450 family 11 subfamily A member 1): 46,XY difference of sex development-adrenal insufficiency due to CYP11A1 deficiency (ORPHA:168558, very frequent); Inherited isolated adrenal insufficiency due to partial CYP11A1 deficiency (ORPHA:289548, very frequent)
- GNAS (GNAS complex locus): pituitary adenoma 3 (OMIM:617686)
- NR0B1 (nuclear receptor subfamily 0 group B member 1): X-linked adrenal hypoplasia congenita (ORPHA:95702, obligate)

Identifier: HP:0003154
Synonyms: High blood corticotropin levels; Increased plasma ACTH
Parent terms: is a Abnormal circulating adrenocorticotropin concentration
